high-affinity IgM receptor activity
Homo sapiens, Gene Ontology annotations

Combining with high affinity with an immunoglobulin of an IgM isotype via the Fc region, and transmitting the signal from one side of the membrane to the other to initiate a change in cell activity.

Identifier: GO:0002172
Synonyms: high affinity IgM receptor activity
Parent terms: is a IgM receptor activity
Aspect: molecular function
Evidence codes: IDA direct assay

Genes annotated directly (1):
- FCMR (Fc mu receptor): enables, IDA PMID:19858324
